positive regulation of peptidyl-tyrosine phosphorylation
Homo sapiens, Harmonizome dataset GO Biological Process Annotations

Any process that activates or increases the frequency, rate or extent of the phosphorylation of peptidyl-tyrosine. (Gene Ontology, GO_0050731)

Link: http://amigo.geneontology.org/amigo/term/GO:0050731
Set type: biological process
Association: gene-biological process associations from curated gene annotations
Measurement: association by literature curation

Genes (139):
ABI1 ABL1 ACE ADAM17 ADIPOQ ADORA1 ADRA2A ADRA2B ADRA2C AFAP1L2 AGT ANGPT1 ANGPT4 ARHGEF2 ARL2BP ARRB2 CCK CCL5 CD24 CD36 CD3E CD4 CD40 CD44 CD74
CD80 CD81 CLCF1 CNTF CRIPTO CRLF1 CSF1R CSF2 CSF3 CSPG4 CTF1 DOK7 DVL2 EFNA1 EFNA5 EGF EHD4 EPGN EPO ERBB3 ERBB4 ERCC6 EREG FBXW7 FCER1A
FGF10 FGF7 FGFR3 FLT3 GAS6 GATA1 GH1 GHR GHRL GPRC5B GREM1 HAX1 HES1 HES5 HGF HPX HTR2A ICAM1 IFNA2 IFNG IFNL1 IGF1 IGF2 IL11 IL12A
IL12B IL13 IL15 IL18 IL2 IL20 IL21 IL23A IL23R IL24 IL3 IL31RA IL4 IL5 IL6 IL6R IL6ST INS ISL1 ITGA5 ITGB1 ITGB3 JAK2 KIT KITLG
LACRT LCK LEP LIF LRP8 LRRK1 LYN MIF MLST8 MTOR NEURL1 NOD2 NRP1 NTF3 OSM PAK2 PDGFB PLPP3 PTK2B PTPN1 RELN RICTOR RIPK2 SEMA4D SRCIN1
STK11 SYK TGFA THBS4 TNFRSF14 TNFRSF1A TNK2 TP53 TREM2 UNC119 VEGFA VEGFC VTN WNT3A
